Organism: Homo sapiens
Source: DSigDB
Evidence: Therapeutic Target Database

Inhibitor (5):
CYP19A1 CYP1B1 ESR2 GLO1 HSD17B1

Compound: naringenin
